# Mesangial proliferative glomerulonephritis

Organism: Homo sapiens
Source: Enrichr library Rare Diseases GeneRIF ARCHS4 Predictions
Set type: genes associated with a disease
Resource: https://www.ncbi.nlm.nih.gov/gene/about-generif

Genes (200):
SBNO2, OGFR, PLEKHM2, TRAF1, MAN2B1, LRP1, CSF1R, CXCL3, SQOR, CD274, TNFAIP2, GM2A, RNF19B, LAMP1, PILRA, FTL, TNFRSF1B, CTSB, FURIN, PSAP, CTSH, SIGLEC1, MMP14, TOM1, PNPLA6,
PLXND1, GRN, LILRB4, IER3, CTSL, NFKB2, PTPN1, ZC3H12A, RAB5C, SIRPA, NPC2, RAB7B, EHBP1L1, UNC93B1, IRAK2, STAB1, IL15RA, TSPAN4, IL27, FCER1G, IFNGR2, STX11, IL13RA1, LHFPL2, TNF,
PRKCD, ADORA2A, MGAT1, AMPD3, TMEM51, FOSL2, NUCB1, GNS, RAPGEF1, ARHGEF11, GRAMD1A, C5AR1, FAM20C, TMBIM1, LILRB5, MMP19, PFKFB3, METRNL, LILRB1, OSCAR, GAA, MOB3C, CD163, TFE3, NECTIN2,
DRAM1, GRINA, VASP, ACP2, FOLR2, GAK, CCRL2, TICAM1, TYROBP, SPI1, TNS3, CLCF1, RELB, SPHK1, NCF2, SPSB1, MAPKAPK2, CEBPD, IRF5, MVP, SOD2, CXCL16, BCL3, SLC15A3, PPP1R12C,
ANXA11, MAP2K3, C1QA, MYO9B, ICAM1, LITAF, PDCD1LG2, PIM3, TYMP, OASL, ELL, LGMN, TNFRSF1A, NINJ1, TNIP1, IL1B, LILRB2, TCIRG1, NFKBIE, NIPAL4, ZNFX1, PTGS2, TRIP10, ABCD1, TNFRSF14,
SDF4, ARHGEF2, RGL1, CD68, PLEKHO1, CD4, IL10RA, MSC, ACSL1, CMKLR1, ENG, EHD1, NPL, ARHGAP31, ACOD1, CD40, LGALS9, CTSZ, GNAI2, LACTB, GBP2, C3AR1, CCR1, C1QC, CCR5,
FLVCR2, TMEM63B, PPP1R18, GPR132, SIGLEC9, RNASE1, TLR2, ACP5, EMILIN2, SLC49A3, ZMYND15, TRIM25, CTSA, PLEKHO2, PLAUR, HEXB, SOCS1, HCK, SRC, TPP1, ARAP1, HELZ2, CREG1, SLC2A6, PML,
PXDC1, TMEM127, TBC1D2B, CEBPB, SLC43A2, PIK3R5, GPR84, RASSF4, GPR137B, FCGRT, SLAMF7, DHX58, TLN1, IFI30, CTSD, ADGRE2, RAB35, PPARD, CD14, CHMP4B, LRP10, TPCN1, SOCS3, CAPG, IL1RN
